Transcription factor: FOXN2 (forkhead box N2)
Species: Homo sapiens
Database: ChEA3, Enrichr query co-occurrence library
Content: the 300 genes that most often appear with the factor in gene lists submitted for enrichment analysis

Co-occurring genes (299):
NCOA3, HOOK2, BHLHE40, FEM1C, EGR1, PDPK1, TRAF3, DUSP12, CTDSP2, PXDN, SLC38A2, KLF6, MBNL1, LCOR, DDR2, SGK1, MYC, AURKB, FOS, DUSP6, LRIG1, POLR1G, ITM2C, FOSL2, PRNP,
ZFP36L1, EFNA2, DLEC1, ARID5B, CHD9, MAP3K1, CPEB4, JUN, GNA13, RAB8B, PLPPR3, CDKN1A, NAMPT, FNDC3B, CD44, OSBPL8, KLF4, ETS1, NR3C1, DDIT4, MRTFA, DPYSL2, HOOK3, ABCA1, PTP4A1,
KLF9, SP3, PIGU, SKIL, LPP, AHNAK, EEA1, SLC4A7, NABP1, KLF10, LONP1, CDK6, NRIP1, CHD7, JUNB, CHD1, NFIL3, HHAT, RGS2, FKBP5, HOOK1, ARRDC3, IRF2BP2, TXNIP, BTG1,
BAZ1A, CELSR1, CLIC4, BTG2, FOXP1, PTEN, DDX21, HIF1A, ZFP36L2, PIK3R1, ATF3, LDLR, ALCAM, HIPK3, TBL1XR1, INSIG1, TFRC, PTBP3, TNFAIP3, ID2, TRIB1, ZEB2, KLF3, KIF5B, UTRN,
ERBIN, GADD45B, ID3, MARCKS, FOXO3, FANCA, ZSWIM6, TIPARP, JMJD1C, FOXO1, BCL6, SPRED1, NFKBIZ, NFIB, WSB1, POLR1B, NFE2L2, E2F3, NFIA, XPO1, IRS2, PPP1CB, SERPINB8, PKN1, VCAN,
SRCAP, PITRM1, SLC7A11, IL6ST, TAOK1, SPRED2, ASAP1, PRKCSH, TNPO1, MELTF, MAN2A1, CREBRF, COLEC11, NFAT5, STK17B, SMG1, ZEB1, HIVEP2, TMED5, ETS2, BMPR2, MCM2, HECA, GADD45A, KLF13,
HNRNPU, B3GNT2, MAPK6, RHOB, THBS1, JAG1, DMTF1, ACAP2, LBR, NLRP6, ZFP36, BRIP1, ROCK2, ANXA1, KLHL24, PFKFB3, EMP1, EML4, TCF7L2, ENAH, AFF1, JARID2, FAR1, RREB1, ITGA6,
BMP2K, MTHFD2, ZFHX3, RICTOR, AGO2, ANKRD12, TCF12, IRF1, TOB1, LHFPL2, EPRS1, ACTB, PHLDA1, ZBTB20, SMAD7, STAT1, SLC2A3, VEGFA, NR4A2, CCND2, TGFBR2, GLS2, RND3, TET2, PHIP,
CD55, MXD1, BCLAF1, SERTAD2, OXR1, BBX, TGIF1, PRDM1, NUFIP2, DNPEP, PCMTD1, DUSP5, SLC44A1, CITED2, ELL2, HBEGF, SOCS3, FAM107B, CPEB2, RBPJ, AZIN1, CDC42EP3, ATXN1, YWHAZ, VAV3,
UGCG, ITPR1, MBNL2, CELF2, QSER1, OTUD4, RASA2, ACTR2, IER3, NEK7, FCHO2, LPAR1, CCND1, CFLAR, USP1, ERRFI1, BIRC3, RTN4, SUZ12, REV3L, GNPDA1, DHX15, IVNS1ABP, FOXN3, NFKBIA,
CRIM1, SLC38A1, TSC22D2, MCL1, ADM, REEP3, FNIP1, ADAMTS1, MYH9, EPAS1, PDE4B, STAG2, KLF7, CHSY1, IQGAP2, SLC20A1, PTPN12, PLEKHA1, CBFB, RDX, PELI1, EIF1, RORA, CCDC6, SGK3,
LRRFIP1, PSAT1, ARL5B, HIPK2, TEAD1, HMGB2, TENT5A, TMEM123, SIRT1, KLF2, SLC7A5, ITGB1, CEMIP2, IER5, TMPO, GMFB, PICALM, HSPA8, CSRNP1, DOCK11, HYCC1, IFNGR1, MMD, NDRG1
